Organism: Homo sapiens
Source: Enrichr library Rummagene transcription factors
Set type: gene sets mined from supplementary tables of open-access papers
Resource: https://rummagene.com/

Genes (67):
- ACVRL1 (activin A receptor like type 1)
- AHNAK (AHNAK nucleoprotein)
- ALDH1A1 (aldehyde dehydrogenase 1 family member A1)
- ANPEP (alanyl aminopeptidase, membrane)
- ANXA2 (annexin A2)
- ANXA2P2 (annexin A2 pseudogene 2)
- ARAP3 (ArfGAP with RhoGAP domain, ankyrin repeat and PH domain 3)
- ARHGEF17 (Rho guanine nucleotide exchange factor 17)
- ATP1B2 (ATPase Na+/K+ transporting subunit beta 2)
- BCAM (basal cell adhesion molecule (Lutheran blood group))
- BCL6 (BCL6 transcription repressor)
- BMF (Bcl2 modifying factor)
- CA1 (carbonic anhydrase 1)
- CD52 (CD52 molecule)
- CDK14 (cyclin dependent kinase 14)
- CDK6 (cyclin dependent kinase 6)
- CDR2L (cerebellar degeneration related protein 2 like)
- CFH (complement factor H)
- CRYAB (crystallin alpha B)
- CTSS (cathepsin S)
- CYP2S1 (cytochrome P450 family 2 subfamily S member 1)
- DKK3 (dickkopf Wnt signaling pathway inhibitor 3)
- DPEP2 (dipeptidase 2)
- ERMAP (erythroblast membrane associated protein (Scianna blood group))
- FAM91A1 (family with sequence similarity 91 member A1)
- FCER1A (Fc epsilon receptor Ia)
- FCGRT (Fc gamma receptor and transporter)
- FCRLA (Fc receptor like A)
- FGFR1 (fibroblast growth factor receptor 1)
- FLRT1 (fibronectin leucine rich transmembrane protein 1)
- FYB2 (FYN binding protein 2)
- GPR137B (G protein-coupled receptor 137B)
- GPRC5C (G protein-coupled receptor class C group 5 member C)
- GRAP2 (GRB2 related adaptor protein 2)
- HEPACAM2 (HEPACAM family member 2)
- IL10RA (interleukin 10 receptor subunit alpha)
- IL13RA1 (interleukin 13 receptor subunit alpha 1)
- IL1B (interleukin 1 beta)
- KMO (kynurenine 3-monooxygenase)
- KREMEN2 (kringle containing transmembrane protein 2)
- LEAP2 (liver enriched antimicrobial peptide 2)
- LIFR (LIF receptor subunit alpha)
- MNDA (myeloid cell nuclear differentiation antigen)
- MS4A2 (membrane spanning 4-domains A2)
- NFATC2 (nuclear factor of activated T cells 2)
- NLRP6 (NLR family pyrin domain containing 6)
- OLFM1 (olfactomedin 1)
- PSAP (prosaposin)
- PTPN7 (protein tyrosine phosphatase non-receptor type 7)
- PYHIN1 (pyrin and HIN domain family member 1)
- RANBP1 (RAN binding protein 1)
- RND3 (Rho family GTPase 3)
- SCIN (scinderin)
- SGSM1 (small G protein signaling modulator 1)
- SHTN1 (shootin 1)
- SLAMF7 (SLAM family member 7)
- SLC31A2 (solute carrier family 31 member 2)
- SLC35F2 (solute carrier family 35 member F2)
- SPTA1 (spectrin alpha, erythrocytic 1)
- ST8SIA6 (ST8 alpha-N-acetyl-neuraminide alpha-2,8-sialyltransferase 6)
- SVBP (small vasohibin binding protein)
- TLR1 (toll like receptor 1)
- TLR9 (toll like receptor 9)
- TMED1 (transmembrane p24 trafficking protein 1)
- TMEM50B (transmembrane protein 50B)
- UBAC2 (UBA domain containing 2)
- ZNF366 (zinc finger protein 366)

Gene set: PMC8489726-pbio.3001394.s016.xlsx-E-Gene Overlap-74 Elements Included Exclusively In ZEB1 ZEB1
Study: PMC8489726
